# ruffle

Organism: Dictyostelium discoideum
Source: Gene Ontology annotations
Aspect: cellular component
Evidence codes: IDA direct assay

Projection at the leading edge of a crawling cell; the protrusions are supported by a microfilament meshwork.

Genes annotated directly (7):
- cofA (hypothetical protein): located in, IDA PMID:7738034
- spnA (protein serine/threonine phosphatase): located in, IDA PMID:9585512
- myoK (class I myosin): located in, IDA PMID:10652255
- DDB_G0287875 (ras association domain-containing protein): is active in, IDA (existence overlaps asexual reproduction) PMID:37121129 | located in, IDA PMID:40934557
- DDB_G0281669 (hypothetical protein): located in, IDA PMID:22307974
- scrA (hypothetical protein): located in, IDA PMID:18261908
- cadA (calcium-dependent cell adhesion molecule-1): located in, IDA (existence overlaps cell migration) PMID:8806827

Further genes annotated to more specific terms (1):
cbpB

Identifier: GO:0001726
Parent terms: is a plasma membrane bounded cell projection; part of cell leading edge
Child terms with annotated genes: ruffle membrane (1)
